mitochondrial intermembrane space
Macaca mulatta, Gene Ontology annotations

The region between the inner and outer lipid bilayers of the mitochondrial envelope.

Identifier: GO:0005758
Synonyms: mitochondrial envelope lumen
Parent terms: is a organelle envelope lumen; part of mitochondrial envelope
Child terms with annotated genes: mitochondrial intermembrane space chaperone complex (6)
Aspect: cellular component
Evidence codes: IBA biological aspect of ancestor; IEA electronic annotation

Genes annotated directly (5):
- COX19 (cytochrome c oxidase assembly factor COX19): is active in, IBA
- ALPL (alkaline phosphatase, biomineralization associated): located in, IEA | is active in, IEA
- PRELID3B (PRELI domain containing 3B): located in, IEA | is active in, IBA; IEA
- PANK2 (pantothenate kinase 2): is active in, IEA | located in, IEA
- CHCHD5 (coiled-coil-helix-coiled-coil-helix domain containing 5): is active in, IBA

Genes annotated directly: located in, IEA (54):
- AGK (acylglycerol kinase)
- AIFM1 (apoptosis inducing factor mitochondria associated 1)
- AK2 (adenylate kinase 2)
- ARL2 (ADP ribosylation factor like GTPase 2)
- CDC25C (cell division cycle 25C)
- CEP89 (centrosomal protein 89)
- CHCHD10 (coiled-coil-helix-coiled-coil-helix domain containing 10)
- CHCHD4 (coiled-coil-helix-coiled-coil-helix domain containing 4)
- CHCHD7 (coiled-coil-helix-coiled-coil-helix domain containing 7)
- CIAPIN1 (cytokine induced apoptosis inhibitor 1)
- CLPB (ClpB family mitochondrial disaggregase)
- COA6 (cytochrome c oxidase assembly factor 6)
- COX4I1 (cytochrome c oxidase subunit 4I1)
- COX4I2 (cytochrome c oxidase subunit 4I2)
- COX6B1 (cytochrome c oxidase subunit 6B1)
- COX6B2 (cytochrome c oxidase subunit 6B2)
- DECR2 (2,4-dienoyl-CoA reductase 2)
- F7EJW4
- FBXL4 (F-box and leucine rich repeat protein 4)
- FKBP10 (FKBP prolyl isomerase 10)
- GFER (growth factor, augmenter of liver regeneration)
- HAX1 (HCLS1 associated protein X-1)
- HSD3B1 (hydroxy-delta-5-steroid dehydrogenase, 3 beta- and steroid delta-isomerase 1)
- HTRA2 (HtrA serine peptidase 2)
- IMMT (inner membrane mitochondrial protein)
- LOC114669847
- LOC693506 (NADH dehydrogenase [ubiquinone] iron-sulfur protein 5)
- MICU1 (mitochondrial calcium uptake 1)
- MICU2 (mitochondrial calcium uptake 2)
- MICU3 (mitochondrial calcium uptake family member 3)
- MIX23 (mitochondrial matrix import factor 23)
- MYOC (myocilin)
- NBR1 (NBR1 autophagy cargo receptor)
- NDUFA8 (NADH:ubiquinone oxidoreductase subunit A8)
- NDUFB7 (NADH:ubiquinone oxidoreductase subunit B7)
- NDUFS1 (NADH:ubiquinone oxidoreductase core subunit S1)
- NDUFS5 (NADH:ubiquinone oxidoreductase subunit S5)
- NLN (neurolysin)
- NME4 (NME/NM23 nucleoside diphosphate kinase 4)
- PARK7 (Parkinsonism associated deglycase)
- PINK1 (PTEN induced kinase 1)
- PNPT1 (polyribonucleotide nucleotidyltransferase 1)
- REXO2 (RNA exonuclease 2)
- SIRT5 (sirtuin 5)
- SLC25A12 (solute carrier family 25 member 12)
- STARD7 (StAR related lipid transfer domain containing 7)
- STOML2 (stomatin like 2)
- SUOX (sulfite oxidase)
- TAFAZZIN (tafazzin, phospholipid-lysophospholipid transacylase)
- THEM4 (thioesterase superfamily member 4)
- TIMM10 (translocase of inner mitochondrial membrane 10)
- TIMM10B (translocase of inner mitochondrial membrane 10B)
- TIMM29 (translocase of inner mitochondrial membrane 29)
- TIMM8A (translocase of inner mitochondrial membrane 8A)

Genes annotated directly: is active in, IBA | located in, IEA (7):
- COA7 (cytochrome c oxidase assembly factor 7)
- F7H9E3
- COA4 (cytochrome c oxidase assembly factor 4 homolog)
- TRIAP1 (TP53 regulated inhibitor of apoptosis 1)
- F7G769
- GATM (glycine amidinotransferase)
- PRELID1 (PRELI domain containing 1)

Genes annotated directly: located in, IEA | is active in, IBA (6):
ARL2BP, CYCS, COX17, OPA1, PRELID3A, PRELID2

Genes annotated directly: is active in, IEA (7):
AKT1, CCS, CPOX, CPT1B, OMA1, PPOX, SOD1

Further genes annotated to more specific terms (3):
- TIMM13 (translocase of inner mitochondrial membrane 13)
- TIMM8B (translocase of inner mitochondrial membrane 8 homolog B)
- TIMM9 (translocase of inner mitochondrial membrane 9)
